Disease: Developmental Academic Disorder
Species: Homo sapiens
Database: DisGeNET, curated associations
UMLS: C1330966
Class: Finding

Associated genes (29):
- ACHE (acetylcholinesterase (Yt blood group)): score 0.30; CTD; 1 papers
- APOD (apolipoprotein D): score 0.30; CTD; 1 papers
- APP (amyloid beta precursor protein): score 0.30; CTD; 8 papers
- BCL2 (BCL2 apoptosis regulator): score 0.30; CTD; 1 papers
- GRIA1 (glutamate ionotropic receptor AMPA type subunit 1): score 0.30; CTD; 1 papers
- HMOX1 (heme oxygenase 1): score 0.30; CTD; 1 papers
- HTR1A (5-hydroxytryptamine receptor 1A): score 0.30; CTD; 1 papers
- HTR7 (5-hydroxytryptamine receptor 7): score 0.30; CTD; 1 papers
- IL1B (interleukin 1 beta): score 0.30; CTD; 1 papers
- IL1RN (interleukin 1 receptor antagonist): score 0.30; CTD; 1 papers
- MAPT (microtubule associated protein tau): score 0.30; CTD; 2 papers
- MECP2 (methyl-CpG binding protein 2): score 0.30; CTD; 1 papers
- NF1 (neurofibromin 1): score 0.30; CTD; 1 papers
- PRKN (parkin RBR E3 ubiquitin protein ligase): score 0.30; CTD; 1 papers
- PDE1B (phosphodiesterase 1B): score 0.30; CTD; 1 papers
- PNOC (prepronociceptin): score 0.30; CTD; 1 papers
- POR (cytochrome p450 oxidoreductase): score 0.30; CTD; 1 papers
- PSEN1 (presenilin 1): score 0.30; CTD; 1 papers
- SYP (synaptophysin): score 0.30; CTD; 1 papers
- TH (tyrosine hydroxylase): score 0.30; CTD; 2 papers
- TLR4 (toll like receptor 4): score 0.30; CTD; 1 papers
- TRH (thyrotropin releasing hormone): score 0.30; CTD; 1 papers
- VEGFA (vascular endothelial growth factor A): score 0.30; CTD; 1 papers
- KL (klotho): score 0.30; CTD; 1 papers
- SIGMAR1 (sigma receptor chaperone 1): score 0.30; CTD; 1 papers
- MICU1 (mitochondrial calcium uptake 1): score 0.30; CTD; 1 papers
- SLC17A7 (solute carrier family 17 member 7): score 0.30; CTD; 1 papers
- SLC17A6 (solute carrier family 17 member 6): score 0.30; CTD; 1 papers
- CAMKMT (calmodulin-lysine N-methyltransferase): score 0.30; CTD; 1 papers
